GO0005545 1 phosphatidylinositol binding
Mus musculus, miEAA, miRWalk GO mature

microRNAs (13):
- mmu-let-7b-5p
- mmu-miR-124-3p
- mmu-miR-149-5p
- mmu-miR-155-5p
- mmu-miR-15a-5p
- mmu-miR-24-3p
- mmu-miR-297a-5p
- mmu-miR-301b-3p
- mmu-miR-30e-5p
- mmu-miR-340-5p
- mmu-miR-362-5p
- mmu-miR-758-3p
- mmu-miR-7b-5p
